Organism: Xenopus tropicalis
Source: Alliance of Genome Resources disease annotations
Evidence codes: IEA electronic annotation

Associated genes (1):
- apc (adenomatous polyposis coli): implicated via orthology, IEA based on APC (Hsa)

Disease: hereditary desmoid disease
A syndrome characterized by extraintestinal manifestation of familial adenomatous polyposis that has material basis in in some cases by extreme 3' mutation in APC on 5q22.2.
Identifier: DOID:0111349
Synonyms: desmoid tumor caused by somatic mutation; familial infiltrative fibromatosis; FIF
Parent terms: is a familial adenomatous polyposis; is a Abdominal Neoplasms; is a Aggressive Fibromatosis
